Organism: Xenopus tropicalis
Source: Gene Ontology annotations
Aspect: molecular function
Evidence codes: ISS sequence or structural similarity

Genes annotated directly (1):
- slc25a24 (solute carrier family 25 member 24): enables, ISS

GO term: ATP:phosphate antiporter activity
Enables the transfer of ATP from one side of a membrane to the other according to the reaction: ATP(out) + phosphate(in) = ATP(in) + phosphate(out).
Identifier: GO:0140987
Synonyms: ATP:inorganic phosphate antiporter activity; inorganic phosphate:ATP antiporter activity
Parent terms: is a ATP transmembrane transporter activity; is a organophosphate:phosphate antiporter activity
